Organism: Candida tropicalis MYA-3404
Source: Gene Ontology annotations
Aspect: molecular function
Evidence codes: IEA electronic annotation

Genes annotated directly: enables, IEA (4):
- PHO84
- PHO89 (Pho89p)
- CTRG_05347 (uncharacterized protein)
- CTRG_05345 (uncharacterized protein)

Further genes annotated to more specific terms (2):
- PHO87
- FGR2 (Fgr2p)

GO term: phosphate transmembrane transporter activity
Enables the transfer of phosphate ions from one side of a membrane to the other, up its concentration gradient. The transporter binds the solute and undergoes a series of conformational changes. Transport works equally well in either direction and is driven by a chemiosmotic source of energy. Secondary active transporters include symporters and antiporters.
Identifier: GO:0005315
Synonyms: inorganic phosphate transmembrane transporter activity
Parent terms: is a secondary active transmembrane transporter activity
Child terms with annotated genes: low-affinity phosphate transmembrane transporter activity (2); high-affinity phosphate transmembrane transporter activity (2)
